mRNA catabolic process (GO:0006402)
Caenorhabditis elegans, WormEnrichr library GO Biological Process GeneRIF Predicted zscore

Set type: genes predicted for the term from their co-expression with genes already linked to it

Genes (200):
act-2, ani-1, apc-1, aph-1, apr-1, aptf-3, ari-1.4, athp-1, athp-2, B0205.9, B0511.12, bltp-2, brf-1, C08F8.3, C32D5.10, C41D11.3, C49F5.6, C50B6.3, C50F2.2, cdc-25.1, cdt-2, ced-3, cfp-1, citk-2, clk-2,
cnk-1, cpb-3, crml-1, cyk-4, D1044.6, ddx-17, dgk-4, dna-2, dnj-5, dnsn-1, dock-11, dpy-28, drp-1, drsh-1, dscc-1, dsh-2, duo-3, dut-1, efl-1, emb-5, ergo-1, eri-1, F12F6.1, F19B10.5, F26F2.7,
F33E11.3, F41H10.3, F45F2.10, F46B6.5, F56C9.10, gei-6, gla-3, gld-3, gldi-3, gldr-2, glp-1, gon-14, gon-4, gsox-1, hcf-1, hcp-1, hda-1, him-1, him-17, hira-1, hmp-2, hrpf-2, hrpu-1, hsr-9, icp-1,
ifet-1, imb-2, imb-3, inpp-4B, ints-2, ints-7, isw-1, jmjd-2, K09E3.7, kin-4, lag-1, lem-4, let-711, lex-1, lin-36, lmn-1, maco-1, mat-1, mbtr-1, mcd-1, mcm-10, mcm-2, mcm-3, mcm-4, mcm-7,
meg-1, meg-2, meg-4, mep-1, mes-1, mes-4, mex-1, mex-5, mip-2, mre-11, mtm-3, mys-2, nasp-2, nefr-1, nfi-1, nhl-2, nop-1, nos-3, npp-10, npp-14, npp-21, npp-3, npp-5, npp-6, npp-7,
npp-8, npp-9, ntl-2.2, orc-1, orc-4, paa-1, par-3, pash-1, patr-1, pcn-1, pfs-2, pgap-1, picc-1, pig-1, plk-1, pold-1, pole-1, pqe-1, pqn-59, prp-8, pup-2, rcor-1, rgr-1, rif-1.1, rnr-1,
samp-1, scc-1, set-21, sftb-1, sin-3, smc-3, smc-4, smgl-2, smk-1, snpc-4, spr-5, spt-16, spt-5, sqv-5, srgp-1, sumv-1, sup-17, sur-2, T07C4.3, T16G12.6, tag-266, tba-1, tbcd-1, tbg-1, tftc-3,
tim-1, tlk-1, top-2, trcs-2, ubq-1, ubr-5, ulp-2, unc-40, unc-71, vab-1, wdr-5.3, wee-1.3, xpo-1, Y119C1A.1, Y24F12A.1, Y48G1C.8, Y50D7A.8, Y77E11A.7, Y79H2A.3, zen-4, zif-1, ZK524.4, ztf-20, zyg-12, zyg-9
